GO term: GDP-mannose metabolic process
Species: Pseudomonas aeruginosa PAO1
Database: Gene Ontology annotations
Description: The chemical reactions and pathways involving GDP-mannose, a substance composed of mannose in glycosidic linkage with guanosine diphosphate.
Identifier: GO:0019673
Synonyms: GDP-mannose metabolism
Parent terms: is a nucleotide-sugar metabolic process
Child terms with annotated genes: GDP-mannose biosynthetic process (4); 'de novo' GDP-L-fucose biosynthetic process (1)
Aspect: biological process
Evidence codes: IEA electronic annotation

Genes annotated directly (1):
- gmd (GDP-mannose 4,6-dehydratase): involved in, IEA

Further genes annotated to more specific terms (4):
wbpW, algC, algA, pslB
